Organism: Caenorhabditis elegans
Source: GTRD 18.06
Method: at least one ChIP-seq meta-cluster of the factor in the promoter, -1000 to +100 bp from the transcription start site

Bound genes (515):
cest-5.1, wve-1, rpl-35, ddp-1, mrt-2, ears-2, Y82E9BR.30, mir-354, F31E3.6, F10E9.7, mrps-35, rpl-36, F09E5.11, pdi-6, W09G10.t1, F54C9.16, 21ur-9015, C27C12.4, W06B11.9, tag-281, R12C12.6, C52E4.8, F26D10.23, tag-280, cnk-1,
Y22D7AL.10, Y41D4B.4, F36A2.9, 21ur-944, sec-61.G, efl-1, Y38F2AR.16, gst-27, 21ur-13808, alg-5, nhr-66, W04C9.4, tmem-107, Y53F4B.48, ndua-8, eef-1G, rps-26, cct-1, C06A1.9, pqn-51, B0205.9, F22D6.9, 21ur-14027, dad-1, W02H5.17,
ced-9, R06C1.4, emb-1, sip-1, hsp-90, F01D4.5, R10E11.10, F59C6.15, pifk-1A, ints-4, Y41D4A.4, F44B9.11, nars-1, rpsa-1, rps-20, prpf-4, calu-2, nduf-6, zip-4, F22D6.14, K11H12.13, K11H12.12, snr-4, rps-28, nspc-17,
ndub-8, B0511.17, mrpr-1, col-38, cpn-3, 21ur-13444, F08G2.13, prp-19, hcp-6, W09C5.12, supr-1, 21ur-2361, wrm-1, sec-61.B, mev-1, W02H5.2, smc-3, 21ur-13616, rps-23, F56F3.10, rsp-1, btf-1, lin-53, rps-12, fbxb-85,
rpl-6, puf-9, nduc-2, K10D2.5, epg-8, gly-5, pdi-3, wbp-4, atp-2, C08F8.9, eef-2, ima-2, ska-1, LLC1.120, ssup-72, Y119D3B.12, F56G4.6, rab-7, akap-17A, gfm-1, ppcd-1, Y57G11C.3, rbbp-5, lrpr-1, F08G2.5,
dld-1, ZK643.9, F10E9.5, ced-5, mig-5, Y65B4BR.10, mrpl-18, K04G7.1, C53B4.3, C54E4.10, rpl-7A, thoc-5, mrpl-55, rpl-5, F39B2.14, spd-5, F44E2.8, rbd-1, pch-2, F26G1.1, sqd-1, tre-1, glel-1, eef-1A.1, vps-4,
sti-1, agt-2, tag-340, malt-1, micu-3, 21ur-10433, ppm-1.A, pig-1, npp-14, Y75B8A.31, C34E10.10, swsn-3, rpl-14, Y82E9BR.27, coa-3, E02H1.1, sec-24.1, R12C12.8, E04F6.6, 21ur-13751, R151.12, set-2, umps-1, col-72, his-67,
F09E5.9, enee-1, cdc-6, C50B6.3, Y49F6B.2, K07D4.2, F25D7.9, 21ur-12279, T14G11.1, asb-2, acin-1, lin-36, sws-1, rpl-12, hst-2, C37A2.8, dnj-28, rfc-4, T02E1.2, rpr-1, srh-16, rict-1, Y25C1A.8, 21ur-15210, vig-1,
C08F8.13, gmps-1, rps-15, rps-19, phka-1, R12C12.13, rae-1, 21ur-8889, C45G9.2, F32D8.13, C24H12.4, F59C6.19, C27C12.1, ekl-4, cap-2, rpl-31, cept-2, F12F6.13, bmy-1, dhhc-4, pdhk-2, simr-1, cul-4, R166.2, F54E7.10,
Y55F3AR.2, F25D7.11, thoc-7, Y48A6B.3, mrg-1, nduf-11, set-21, bag-1, K10C3.10, Y94H6A.3, dbt-1, T26G10.1, Y106G6H.16, Y53F4B.47, cyn-10, rps-11, F56F3.11, tasp-1, C17C3.22, rps-14, T27A8.8, mib-1, his-37, B0393.10, mut-15,
F54C9.14, K12H4.5, tag-124, E02D9.1, pde-12, dnsn-1, eel-1, F59C6.18, 21ur-12807, npp-6, wapl-1, ttc-7, mtcu-2, C49A9.10, ucr-2.2, lin-54, F25H9.7, F13H8.2, lron-10, K08F11.6, fbxa-90, mcrs-1, fbxl-2, mog-4, fib-1,
C07H6.2, F13A7.14, pph-4.1, mex-1, F17C11.15, Y105C5A.1268, F44E2.9, ufd-3, rpl-37A, C52E4.14, 21ur-1261, vps-72, rpn-11, jmjd-4, K08F11.7, F54C9.17, K10C3.4, T24B8.7, 21ur-10927, F36A2.7, ZK994.7, apb-1, cyc-2.1, F12F6.17, F25D1.11,
dpm-3, T23F6.3, B0393.12, dnj-9, VB0393L.2, ntl-11, 21ur-10890, sri-5, srpa-68, 21ur-10547, syf-2, rpl-29, intk-1, pfd-1, emb-5, mrpl-45, imb-3, dhhc-7, fust-1, F31E3.8, vps-51, sls-2.2, drr-2, cup-2, nrde-2,
C01G10.9, F02C12.3, serp-1.1, 21ur-10581, pcrg-1, ifet-1, K01G5.10, rsl-24D1, Y71H2AM.20, F32A11.1, C01B10.9, rps-21, cup-14, set-4, cox-5A, F57B10.17, mrpl-28, clsp-1, cct-8, C34C12.2, tpp-2, sluh-7, tsr-2, sac-2, atp-1,
F08B6.1, C01G10.10, eelo-2, iff-2, rpl-3, lig-4, C06A5.3, pabp-2, tag-353, rsp-2, M106.6, rps-3A, eif-3.E, H41C03.3, ska-3, rpl-38, F54C9.12, ctf-4, usp-39, rsr-1, unc-16, 21ur-14492, prp-40, M02B7.2, sup-35,
cav-2, mdt-19, col-71, F01G4.6, C27F2.9, cyn-4, Y39E4B.6, ify-1, ceh-38, 21ur-1645, pqbp-1.2, hsp-60, hsp-1, Y48A6C.4, sco-1, ndab-2, W03H9.2, rbc-2, nra-2, algn-14, unc-85, atad-3, 21ur-4225, zipt-9, set-16,
sls-2.1, copz-1, set-26, R151.11, ZK994.t2, K10C3.8, 21ur-3824, W05B2.8, wwp-1, Y73B6BL.29, cel-1, rps-24, sly-1, hpr-17, T07F10.3, F28D1.13, tif-1A, ekl-1, wip-1, hxk-2, F10E9.4, eif-3.C, Y62F5A.12, his-68, C36E8.11,
F17E5.2, phm-2, T24B8.12, B0393.8, C45G9.11, mrps-7, htz-1, F09E5.3, hpr-9, Y82E9BR.3, pcmd-1, tomm-20, lin-9, VF15C11L.2, chmp-7, lgg-2, egl-30, F35D11.4, hsr-9, ZK637.6, gly-9, F48A11.4, Y24D9A.10, VF15C11L.1, scc-2,
hrpu-2, Y24D9A.9, lin-35, rab-18, F26F4.14, hex-3, C09E7.7, C47E8.4, ran-5, F12F6.11, fbxb-58, wee-1.3, H05C05.2, ubc-6, uncp-18, F10E9.11, nhl-2, par-2, mppb-1, Y38F2AR.14, F12F6.14, rpl-15, kbp-4, cdc-48.1, clu-1,
F54E7.11, spcs-3, W08E12.7, cmtr-1, W06B11.7, nasp-2, W02H5.11, K11H12.8, rpl-22, W03C9.5, F22D6.8, mir-5549, larp-1, fipr-17, aka-1, trap-3, spcs-2, bop-1, 21ur-3995, F09E5.18, ubql-1, cdk-9, rpl-18A, cox-6B, Y41D4A.6,
rpa-2, 21ur-12119, 21ur-7304, pinn-1, eif-3.B, cpt-2, K10C3.9, rbg-3, Y105C5A.1272, nol-58, Y17G9B.5, let-630, sas-4, C17C3.23, cbp-1

Factor: C04F5.9 (C2H2-type domain-containing protein)
